microRNA set: kidney development
Species: Homo sapiens
Database: miEAA, miRPathDB GO Biological process mature

microRNAs (34):
- hsa-miR-200c-3p
- hsa-miR-6789-5p
- hsa-miR-22-3p
- hsa-miR-135a-5p
- hsa-miR-503-5p
- hsa-miR-124-3p
- hsa-miR-29a-3p
- hsa-miR-126-3p
- hsa-miR-205-5p
- hsa-miR-34a-3p
- hsa-miR-199b-5p
- hsa-miR-145-5p
- hsa-miR-212-3p
- hsa-miR-125a-5p
- hsa-miR-34a-5p
- hsa-miR-214-3p
- hsa-miR-451a
- hsa-miR-9-5p
- hsa-miR-140-5p
- hsa-miR-21-5p
- hsa-miR-196b-5p
- hsa-miR-125b-5p
- hsa-miR-29b-3p
- hsa-miR-192-5p
- hsa-miR-148a-3p
- hsa-miR-215-5p
- hsa-miR-206
- hsa-miR-132-3p
- hsa-miR-199a-3p
- hsa-miR-424-5p
- hsa-miR-27a-3p
- hsa-miR-199a-5p
- hsa-miR-34c-5p
- hsa-miR-200a-3p
